Set: alox5
Organism: Homo sapiens
Source: Harmonizome dataset GeneRIF Biological Term Annotations
Set type: biological term
Association: gene-biological term associations from literature-supported statements describing functions of genes
Measurement: association by literature curation
arachidonate 5-lipoxygenase. This gene encodes a member of the lipoxygenase gene family and plays a dual role in the synthesis of leukotrienes from arachidonic acid. The encoded protein, which is expressed specifically in bone marrow-derived cells, catalyzes the conversion of arachidonic acid to 5(S)-hydroperoxy-6-trans-8,11,14-cis-eicosatetraenoic acid, and further to the allylic epoxide 5(S)-trans-7,9-trans-11,14-cis-eicosatetrenoic acid (leukotriene A4). Leukotrienes are important mediators of a number of inflammatory and allergic conditions. Mutations in the promoter region of this gene lead to a diminished response to antileukotriene drugs used in the treatment of asthma and may also be associated with atherosclerosis and several cancers. Alternatively spliced transcript variants encoding different isoforms have been found for this gene. [provided by RefSeq, Jan 2012] (NCBI Entrez Gene Database, 240)

Genes (18):
EGFR, FLT3, NFKB1, CYSLTR2, NEIL3, SOD1, ALOX5, SELP, STAT1, ALOX12, NCF2, IRAK3, EGR1, ITGB2, ALOX5AP, IL1A, ALOX15, SP1
